Organism: Homo sapiens
Source: Harmonizome dataset CCLE Cell Line Proteomics
Set type: cell line
Association: gene-cell line associations by differential expression of genes across cell lines
Measurement: protein expression by mass spectrometry

Genes (356):
PTPRG, MTMR2, DTNB, PPP1R12A, TRIM47, EP300, KLF4, RANBP10, KAT14, SLC25A32, CRELD1, APEX2, SNCB, MEF2A, SNRPD3, LXN, PHLDB3, GDE1, MRPL36, MTIF2, ICAM5, ARID5B, GSPT2, GSTO1, CEP192,
NEFL, TTC9, ZNF276, CFAP100, SP110, BLOC1S6, DPH5, RCAN1, NME2, CHURC1, ATG3, FAM169A, UBR4, MBD6, ZNF146, SF3A1, POLR2C, CRTC3, WRAP53, MORF4L1, MRPL21, PTPN3, NEB, EIF6, PCGF1,
LIAT1, ECHDC1, TNRC6C, HNRNPA2B1, TAF15, SNAP29, PVR, ENTPD4, KNSTRN, ARB2A, MMP14, STX18, EEA1, GALT, ELP3, PARVA, SACM1L, HSP90AB1, KLF16, PIGO, FBXO42, RBMS2, HIBADH, RPL11, OXNAD1,
NIPSNAP1, CDC42EP4, BPNT2, RNF113A, SCN11A, PALMD, DHRS1, TOM1, CAPN1, SLC25A44, DGKA, TIMP2, SSR1, DSC2, CUL4B, TRERF1, KLHL11, ARHGAP45, NCAPH2, BIN1, KRT17, ARL14EP, PCOLCE, ADAM10, LCP1,
KIN, HEXIM2, SON, FKBP4, BZW2, SHOC2, ANAPC16, TPP1, SUCLG2, CRIM1, RPL15, POLD1, TEX10, AMPH, DACH1, CNN2, DPH1, YJU2, PRDX4, SYNPO, NAE1, CSN1S1, ATAD3A, MAPK12, PITX1,
RABAC1, NDUFA2, RAB11B, EEF1A1, MAP4, NEK9, TXLNA, CPLX1, KLC4, NFX1, MIMS2, RTF2, CA9, IPO13, PRKD3, NDRG3, TGS1, STIM1, DNAJC19, ESPN, PFKFB4, GNG2, RNASEH2B, TSPAN15, KANK2,
CTSC, MTUS1, SMPDL3A, PLD1, LRRFIP2, CSTA, RRP7A, MYO1B, RECQL4, USP9X, BIN3, NDUFAF3, NIBAN2, DAZAP1, MITF, PSD3, IER3IP1, COPS2, GCFC2, DNAJB9, MLLT6, GPX4, RAB9A, CTSA, HNRNPAB,
GPATCH8, PCK2, PDLIM4, B2M, TBC1D23, VPS13C, SMC2, PRKD2, ETHE1, ENGASE, PPP6R1, GSTM4, DDX19B, SEM1, KCTD9, FDXR, APBB1, ZC3H7B, ICAM1, GRIPAP1, SELENOK, SERGEF, TFAM, WDR24, VPS37B,
SCRIB, THOC2, PFDN1, TRUB1, BICRAL, ATP11C, CCNL2, FTH1, GNG7, TMEM167B, MLYCD, SLIRP, DUT, EXOSC1, NDUFAF7, KIF18A, BRIX1, PRRC2B, HMGXB3, EPHA5, ACP5, CNTN1, SDF2L1, MOCS3, SLC16A3,
DST, BCL9L, TCOF1, LRCH3, RALA, NDUFS2, VGF, UBAP1, ZGPAT, PDIA3, ASAP2, AFF3, SNX18, BPHL, RASAL2, DICER1, ID1, KRT7, NAGA, KHK, TCHP, ITGA3, CD40, OIP5, SYF2,
TERF2IP, NOC3L, EEF2K, RPL36AL, F11R, EFHD2, SRSF3, BRPF1, PLPP1, ANKRD22, PDXDC1, AHSG, SNAPIN, ACSM3, RBM39, TPM1, LONP1, TCEA3, USE1, EIF2S3, NFATC2IP, RPL13, AMH, HAUS7, POLG2,
CPD, TFIP11, PXMP2, TFPI2, RCOR1, GLRX3, CAMKK1, A2M, MICAL2, SLC38A9, TECPR2, IFT81, RAB2B, TMA7, GSTT1, PCDHGC3, PEX6, CALD1, DNAJC14, MCFD2, MRPL23, SRPK1, ECE2, SEC63, RBSN,
SZRD1, SEMA3C, C5orf22, DNAAF2, SAV1, ARPC1B, DSE, TIMM13, ZNF91, NDUFA7, NCEH1, CASP4, MIER1, POLR3E, QRICH1, CYCS, GORASP2, ERAP1, CSN2, SHROOM1, PAPSS2, BLOC1S2, LCORL, CNN1, STAT1,
FH, BOLA1, NIPBL, ALDH1B1, DNPH1, MPHOSPH6, L3MBTL3, PTRHD1, DSCC1, SETX, MRPS27, FBXW9, COMT, EPB41L1, PDE8A, NME3, KANSL2, AGPAT5, ADAP1, FNDC3B, DDX39A, LOXL4, PSMB10, WDR43, CTIF,
EIF2AK4, ZRANB2, HSPA12A, H2AC18, GALK2, AXIN1

Gene set: CORL88_LUNG
Small Cell Lung Cancer cell line (Cancer Cell Line Encyclopedia)
Link: https://depmap.org/portal/cell_line/CORL88_LUNG
